macular corneal dystrophy
Xenopus tropicalis, Alliance of Genome Resources disease annotations

A corneal dystrophy that is characterized by corneal haze, bilateral loss of vision, eventually necessitating corneal transplantation resulting from progressive punctate opacities in the cornea.

Identifier: DOID:2565
Synonyms: corneal dystrophy, macular type; corneal macular dystrophies; Fehr corneal dystrophy; Groenouw type II corneal dystrophy; MCD
Parent terms: is a stromal dystrophy
Evidence codes: IEA electronic annotation

Associated genes (3):
- chst4 (carbohydrate (N-acetylglucosamine 6-O) sulfotransferase 4): implicated via orthology, IEA based on chst6 (Dre)
- chst5 (carbohydrate (N-acetylglucosamine 6-O) sulfotransferase 5): implicated via orthology, IEA based on chst6 (Dre)
- chst6 (carbohydrate (N-acetylglucosamine 6-O) sulfotransferase 6): implicated via orthology, IEA based on CHST6 (Hsa), chst6 (Dre)
